# female gonad development

Organism: Rattus norvegicus
Source: Gene Ontology annotations
Aspect: biological process
Evidence codes: IBA biological aspect of ancestor; IDA direct assay; IEA electronic annotation; IEP expression pattern; ISO sequence orthology; ISS sequence or structural similarity

The process whose specific outcome is the progression of the female gonad over time, from its formation to the mature structure.

Genes annotated directly (14):
- Amhr2 (anti-Mullerian hormone receptor type 2): involved in, IEP PMID:8119126
- Cdh6 (cadherin 6): involved in, IEP PMID:11803548
- Col9a3 (collagen type IX alpha 3 chain): involved in, IEA; ISO
- Cyp19a1 (cytochrome P450, family 19, subfamily a, polypeptide 1): acts upstream of or within, ISO | involved in, IBA; IEA
- Esr2 (estrogen receptor 2): involved in, IEP PMID:9927330
- Hsd3b1 (hydroxy-delta-5-steroid dehydrogenase, 3 beta- and steroid delta-isomerase 1): involved in, IEP PMID:8439611
- Idh1 (isocitrate dehydrogenase (NADP(+)) 1): involved in, IEP PMID:8083215
- Inhbb (inhibin subunit beta B): involved in, IEP PMID:8156918
- Nr2f2 (nuclear receptor subfamily 2, group F, member 2): involved in, ISS; IEA; ISO
- Nr5a1 (nuclear receptor subfamily 5, group A, member 1): involved in, IEP PMID:12865342; ISS; IEA; ISO
- Pgr (progesterone receptor): involved in, IEA
- Pitx2 (paired-like homeodomain 2): involved in, IEP PMID:21325833
- Serpine1 (serpin family E member 1): involved in, IDA PMID:8527517
- Tox2 (TOX high mobility group box family member 2): involved in, IEP PMID:14764631

Genes annotated directly: acts upstream of or within, ISO (24):
- Atm (ATM serine/threonine kinase)
- Plekha1 (pleckstrin homology domain containing A1)
- Sgpl1 (sphingosine-1-phosphate lyase 1)
- Fst (follistatin)
- Pdgfra (platelet derived growth factor receptor alpha)
- Fancb (FA complementation group B)
- Arid5b (AT-rich interaction domain 5B)
- Lhcgr (luteinizing hormone/choriogonadotropin receptor)
- Wnt4 (Wnt family member 4)
- Abcg2 (ATP binding cassette subfamily G member 2)
- Abcb1a (ATP binding cassette subfamily B member 1A)
- Brca2 (BRCA2, DNA repair associated)
- Lhx9 (LIM homeobox 9)
- Smad4 (SMAD family member 4)
- Schip1 (schwannomin interacting protein 1)
- Foxl2 (forkhead box L2)
- Fanca (FA complementation group A)
- Tp63 (tumor protein p63)
- Tiparp (TCDD-inducible poly(ADP-ribose) polymerase)
- Sfrp1 (secreted frizzled-related protein 1)
- Abcb1b (ATP-binding cassette, sub-family B member 1B)
- Ubb (ubiquitin B)
- Csmd1 (CUB and Sushi multiple domains 1)
- Lhx8 (LIM homeobox 8)

Genes annotated directly: involved in, ISO (5):
- Ccdc182 (coiled-coil domain containing 182)
- Nup107 (nucleoporin 107)
- Qsox2 (quiescin sulfhydryl oxidase 2)
- Sprr2d (small proline-rich protein 2D)
- Zfp42 (zinc finger protein 42)

Further genes annotated to more specific terms (116):
- A2m (alpha-2-macroglobulin)
- Edn2 (endothelin 2)
- Gas2 (growth arrest-specific 2)
- Kit (KIT proto-oncogene receptor tyrosine kinase)
- Ccnd2 (cyclin D2)
- Slit3 (slit guidance ligand 3)
- Eif2b2 (eukaryotic translation initiation factor 2B subunit beta)
- Ube3a (ubiquitin protein ligase E3A)
- Lfng (LFNG O-fucosylpeptide 3-beta-N-acetylglucosaminyltransferase)
- Ptx3 (pentraxin 3)
- Bcl2 (BCL2, apoptosis regulator)
- Icam1 (intercellular adhesion molecule 1)
- Akap8 (A-kinase anchoring protein 8)
- Tnfaip6 (TNF alpha induced protein 6)
- Afp (alpha-fetoprotein)
- Slit2 (slit guidance ligand 2)
- Fzd4 (frizzled class receptor 4)
- Fshr (follicle stimulating hormone receptor)
- Gdf9 (growth differentiation factor 9)
- Zfp830 (zinc finger protein 830)
- Kdr (kinase insert domain receptor)
- Cbr1l1 (carbonyl reductase 1 like 1)
- Hyal3 (hyaluronidase 3)
- Casp2 (caspase 2)
- Fas (Fas cell surface death receptor)
- Hnrnpk (heterogeneous nuclear ribonucleoprotein K)
- Inhba (inhibin subunit beta A)
- Dmc1 (DNA meiotic recombinase 1)
- Mmp14 (matrix metallopeptidase 14)
- Gpr149 (G protein-coupled receptor 149)
- Angpt1 (angiopoietin 1)
- Taf4 (TATA-box binding protein associated factor 4)
- Bmpr1b (bone morphogenetic protein receptor type 1B)
- Nos3 (nitric oxide synthase 3)
- Dll4 (delta like canonical Notch ligand 4)
- Notch4 (notch receptor 4)
- Immp2l (inner mitochondrial membrane peptidase subunit 2)
- Bmp4 (bone morphogenetic protein 4)
- Acvr1c (activin A receptor type 1C)
- Adcyap1 (adenylate cyclase activating polypeptide 1)
- Pde4d (phosphodiesterase 4D)
- Sirt1 (sirtuin 1)
- Msh4 (mutS homolog 4)
- Adrm1 (ADRM1 26S proteasome ubiquitin receptor)
- Notch1 (notch receptor 1)
- Vegfa (vascular endothelial growth factor A)
- Bcas2 (BCAS2, pre-mRNA processing factor)
- Sod1 (superoxide dismutase 1)
- Mmp19 (matrix metallopeptidase 19)
- Bcl2l1 (Bcl2-like 1)
- Cbr1l2 (carbonyl reductase 1 like 2)
- Lhb (luteinizing hormone subunit beta)
- Spo11 (SPO11 initiator of meiotic double strand breaks)
- Bax (BCL2 associated X, apoptosis regulator)
- Ahr (aryl hydrocarbon receptor)
- Dmrta1 (DMRT-like family A1)
- Lep (leptin)
- Bmp15 (bone morphogenetic protein 15)
- Fmr1 (fragile X messenger ribonucleoprotein 1)
- Kitlg (KIT ligand)
- Stat5a (signal transducer and activator of transcription 5A)
- Inha (inhibin subunit alpha)
- Cebpb (CCAAT/enhancer binding protein beta)
- Acsbg1 (acyl-CoA synthetase bubblegum family member 1)
- Cenpi (centromere protein I)
- Mmp1 (matrix metallopeptidase 1)
- Lepr (leptin receptor)
- Eif2b4 (eukaryotic translation initiation factor 2B subunit delta)
- Ccne1 (cyclin E1)
- Pcyt1b (phosphate cytidylyltransferase 1B, choline)
- Ermp1 (endoplasmic reticulum metallopeptidase 1)
- Grk2 (G protein-coupled receptor kinase 2)
- Mmp2 (matrix metallopeptidase 2)
- Vgf (VGF nerve growth factor inducible)
- Nppc (natriuretic peptide C)
- Casp3 (caspase 3)
- Ddit3 (DNA-damage inducible transcript 3)
- Esr1 (estrogen receptor 1)
- Myc (MYC proto-oncogene, bHLH transcription factor)
- Fshb (follicle stimulating hormone subunit beta)
- Fgf7 (fibroblast growth factor 7)
- Nobox (NOBOX oogenesis homeobox)
- Ptprn (protein tyrosine phosphatase, receptor type, N)
- Ncoa6 (nuclear receptor coactivator 6)
- Arrb1 (arrestin, beta 1)
- Stat5b (signal transducer and activator of transcription 5B)
- Foxc1 (forkhead box C1)
- Fancg (FA complementation group G)
- Foxo3 (forkhead box O3)
- Fancf (FA complementation group F)
- Chat (choline O-acetyltransferase)
- Adamts1 (ADAM metallopeptidase with thrombospondin type 1 motif, 1)
- Capn5 (calpain 5)
- Casp12 (caspase 12)
- Fance (FA complementation group E)
- Ereg (epiregulin)
- Agt (angiotensinogen)
- Npr2 (natriuretic peptide receptor 2)
- Myh9 (myosin, heavy chain 9)
- Pla2g4a (phospholipase A2 group 4A)
- Nrip1 (nuclear receptor interacting protein 1)
- Arrb2 (arrestin, beta 2)
- Nr5a2 (nuclear receptor subfamily 5, group A, member 2)
- Phb1 (prohibitin 1)
- Nefh (neurofilament heavy chain)
- Sohlh2 (spermatogenesis and oogenesis specific basic helix-loop-helix 2)
- Sohlh1 (spermatogenesis and oogenesis specific basic helix-loop-helix 1)
- Lsm14b (LSM family member 14B)
- Hspa5 (heat shock protein family A (Hsp70) member 5)
- Eif2b5 (eukaryotic translation initiation factor 2B subunit epsilon)
- Mmp13 (matrix metallopeptidase 13)
- Amh (anti-Mullerian hormone)
- Ctnna1 (catenin alpha 1)
- Cbr1 (carbonyl reductase 1)
- Zfx (zinc finger protein X-linked)
- Robo2 (roundabout guidance receptor 2)

Identifier: GO:0008585
Parent terms: is a gonad development; part of development of primary female sexual characteristics
Child terms with annotated genes: ovarian follicle development (88); ovulation from ovarian follicle (18); ovarian follicle atresia (5); luteinization (16); luteolysis (15); female gonad morphogenesis (1)
